infantile parkinsonism-dystonia 2
Homo sapiens, Alliance of Genome Resources disease annotations

A movement disease characterized by parkinsonism, dystonia, poor fine motor skills, and autonomic dysfunction including abnormal sweating, cold extremities, and poor sleep that has material basis in homozygous mutation in the SLC18A2 gene on chromosome 10q25.3.

Identifier: DOID:0070490
Synonyms: brain dopamine-serotonin vesicular transport disease; brain monoamine vesicular transport disease; PKDYS2; SLC18A2-RELATED CONDITION
Parent terms: is a autosomal recessive disease; is a dopamine transporter deficiency syndrome
Evidence codes: IAGP association of genotype and phenotype

Associated genes (1):
- SLC18A2 (solute carrier family 18 member A2): implicated, IAGP
